familial meningioma
Danio rerio, Alliance of Genome Resources disease annotations

Identifier: DOID:4586
Parent terms: is a meningioma; is a Hereditary Neoplastic Syndromes
Evidence codes: IEA electronic annotation

Associated genes (10):
- nf2a (NF2, moesin-ezrin-radixin like (MERLIN) tumor suppressor a): implicated via orthology, IEA based on NF2 (Hsa), Nf2 (Mmu)
- smarce1 (SWI/SNF related BAF chromatin remodeling complex subunit E1): implicated via orthology, IEA based on SMARCE1 (Hsa)
- ptena (phosphatase and tensin homolog A): implicated via orthology, IEA based on PTEN (Hsa)
- mn1b (MN1 proto-oncogene, transcriptional regulator b): implicated via orthology, IEA based on MN1 (Hsa)
- sufu (suppressor of fused homolog (Drosophila)): implicated via orthology, IEA based on SUFU (Hsa)
- mn1a (MN1 proto-oncogene, transcriptional regulator a): implicated via orthology, IEA based on MN1 (Hsa)
- pdgfbb (platelet derived growth factor subunit Bb): implicated via orthology, IEA based on PDGFB (Hsa)
- nf2b (NF2, moesin-ezrin-radixin like (MERLIN) tumor suppressor b): implicated via orthology, IEA based on NF2 (Hsa)
- ptenb (phosphatase and tensin homolog B): implicated via orthology, IEA based on PTEN (Hsa)
- pdgfba (platelet derived growth factor subunit Ba): implicated via orthology, IEA based on PDGFB (Hsa)
